exoribonuclease II activity
Saccharomyces cerevisiae S288C, Gene Ontology annotations

Catalysis of the reaction: RNA + H2O = 5'-phosphomononucleotides. Cleaves RNA in the 3' to 5' direction.

Identifier: GO:0008859
Synonyms: RNase II activity
Parent terms: is a 3'-5'-RNA exonuclease activity
Aspect: molecular function
Evidence codes: IDA direct assay; IEA electronic annotation

Genes annotated directly (2):
- DSS1 (exoribonuclease II): enables, IDA PMID:12426313; IDA PMID:17658549; IEA
- SUV3 (ATP-dependent RNA helicase SUV3): contributes to, IDA PMID:17658549

Complexes and other annotated entities (1):
- Mitochondrial degradosome complex: enables, IDA PMID:17658549
